# Thyroid_Morrison04_24genes

Organism: Homo sapiens
Source: GeneSigDB
Tissue: Thyroid
Study organism: Human
Platform: affy_U133A
Source paper: PMID 15277230, Table41

Table 4. List of Potentially Biological Relevant Genes in Sporadic Parathyroid Neoplasia

Genes (22):
CDC14A, MANBA, MAN2B1, NRP1, CHEK1, HEXB, IDUA, NAGLU, CCNA2, GADD45A, PRX, GLB1, BRCA1, GADD45G, GAA, CDKN1C, NEFH, CDC25C, GADD45B, GUSB, BRCA2, PAFAH1B3
